# lateral ventricle development

Organism: Homo sapiens
Source: miEAA, miRPathDB GO Biological process mature

microRNAs (4):
- hsa-miR-129-2-3p
- hsa-miR-146a-5p
- hsa-miR-200a-3p
- hsa-miR-29c-3p
